Intracranial Hemorrhages
Rattus norvegicus, Rat Genome Database disease ontology annotations

Bleeding within the SKULL, including hemorrhages in the brain and the three membranes of MENINGES. The escape of blood often leads to the formation of HEMATOMA in the cranial epidural, subdural, and subarachnoid spaces.

Identifier: DOID:9003104
Synonyms: Brain Hemorrhage; Brain Hemorrhages; intracranial hemorrhage; Posterior Fossa Hemorrhage; posterior fossa hemorrhages
Parent terms: is a cerebrovascular disease; is a Hemorrhage
Child terms with annotated genes: pituitary apoplexy (1); Subarachnoid Hemorrhage (77); Cerebral Hemorrhage (111); Traumatic Intracranial Hemorrhage (11)
Evidence codes: IEP expression pattern; IMP mutant phenotype; ISO sequence orthology

Genes annotated directly (31):
- Hspb1 (heat shock protein family B (small) member 1): IEP PMID:15472083
- Arvcf (ARVCF, delta catenin family member): ISO from ClinVar PMID:25741868
- Serping1 (serpin family G member 1): treatment, ISO PMID:21779364
- Psen1 (presenilin 1): ISO PMID:9160754
- Pik3ca (phosphatidylinositol-4,5-bisphosphate 3-kinase, catalytic subunit alpha): ISO from ClinVar PMID:18829572
- Itgb3 (integrin subunit beta 3): ISO from ClinVar PMID:16199547
- Slc23a1 (solute carrier family 23 member 1): ISO from CTD PMID:11984597
- Hbb-b1 (hemoglobin, beta adult major chain): IEP PMID:21725744
- Plau (plasminogen activator, urokinase): IMP PMID:21779364; ISO from CTD PMID:10392865
- Ubiad1 (UbiA prenyltransferase domain containing 1): ISO from CTD PMID:23533172
- F7 (coagulation factor VII): ISO from CTD PMID:15595332
- Nras (NRAS proto-oncogene, GTPase): ISO from ClinVar PMID:23334668
- F10 (coagulation factor X): ISO from ClinVar PMID:25741868
- Col4a1 (collagen type IV alpha 1 chain): ISO from ClinVar PMID:16598045
- Cdc42 (cell division cycle 42): ISO from ClinVar PMID:25741868
- Ppp1r1b (protein phosphatase 1, regulatory (inhibitor) subunit 1B): IEP PMID:23543809
- Tnf (tumor necrosis factor): ISO PMID:16322490
- Il1rapl1 (interleukin 1 receptor accessory protein-like 1): ISO from ClinVar
- Kcnj1 (potassium inwardly-rectifying channel, subfamily J, member 1): ISO from ClinVar PMID:11318951
- Erf (Ets2 repressor factor): ISO from ClinVar
- Frem1 (Fras1 related extracellular matrix 1): ISO from ClinVar PMID:25741868
- Rnf213 (ring finger protein 213): ISO from ClinVar PMID:25741868
- Nsd2 (nuclear receptor binding SET domain protein 2): ISO from ClinVar PMID:23823660
- Chd7 (chromodomain helicase DNA binding protein 7): ISO from ClinVar PMID:18505430
- Il6 (interleukin 6): susceptibility, ISO PMID:15331795
- Mks1 (MKS transition zone complex subunit 1): ISO from ClinVar PMID:16415886
- Plat (plasminogen activator, tissue type): ISO from CTD PMID:11320361
- Tf (transferrin): IEP PMID:16671451
- Ephb4 (EPH receptor B4): ISO from ClinVar PMID:25741868
- Shoc2 (SHOC2 leucine-rich repeat scaffold protein): IEP PMID:34368865
- Nos3 (nitric oxide synthase 3): treatment, IMP PMID:29203281

Further genes annotated to more specific terms (166):
Gsn, Mir23a, Bcl2l1, Dag1, Nlk, Ager, Bnip3l, Cfhr1, Tcf4, Map1lc3a, Mtor, Trem1, Bdnf, Mt2, Tlr4, Mmp3, Ccl20, Cd14, F2, Map3k7, Serpinc1, Bax, Esr1, Bcl2, Ntn1,
F8, Nfkb1, Nos2, Yap1, Pkd1l1, Anxa1, Unc5b, Bnip3, Aqp4<em1Hrt>, Irf9, Ern1, Aif1, Ednrb, Gabrb3, Cxcr4, Mmp2, Cfh, Ap1s1, Nfkb2, Bace1, Zfp292, S100b, Htr1b, Dcx, Pomc,
Hp, Mir152, Zeb2, Cd36, Nqo1, Snrnp200, Thbs1, Serpina3n, Apex1, Hmox1, Epo, Gli1, Notch1, Itga2, Gpx3, Hspd1, Il1rn, App, Kansl1, Casp9, Rad21, Fto, Tnc, Il1b, Ace,
Cxcl1, Tmbim6, Nppb, Gp6, Ddx3x, Pdcd10, Mmp9, Sqstm1, Shh, Casp12, Apoe, Ddit3, Adipoq, Ngb, Iars2, Npy, Hmox2, C3, Cnot1, Prkn, Casp8, Itgb2, Abcb11, Smo, Qars1,
Pura, Cyp3a2, Spp1, Ca2, Atp6v1a, Mir140, Casp3, Gsk3b, Edn1, Itgav, Sptlc1, Cntf, Tacr1, Gdnf, Ptch1, Stat3, Hif1a, Thbs2, Ntrk2, F13a1, Aqp4, Mt1a, Pik3cb, Kdr, Nrg1,
Plod3, Nfe2l2, Kcnn4, Pparg, Pdgfrb, Ptgs2, Csf3, Ireb2, Nsd1, Sema6b, Kat6b, Col4a2, Tjp1, Lcn2, Kcnj10, Mpz, Icam1, Nfkbia, Slc8b1, Itga2b, Relb, Mmp12, Ifnb1, Trpm4, Becn1,
Abcc8, Adora1, Mir126a, Map3k5, Rela, Slc24a1, Cybb, Vegfa, Hcn1, Mdm2, Flt1, Crh, Mmp13, Erbb4, Cul4b, Nf1
